Transcription factor: FOXD4L3 (forkhead box D4 like 3)
Species: Homo sapiens
Database: ChEA3 tissue library, all tissues
Content: genes co-expressed with the factor in samples of this tissue

Co-expressed genes (300):
OR6L2P, ACP4, FZR1, GGCX, ZNF446, WFIKKN1, AC004980.7, E4F1, CIMAP1A, PEX39, TIGD5, AJM1, RP11-47G11.2, RECQL4, LENEP, RTEL1-TNFRSF6B, DMPK, RCE1, CTAGE7P, P2RY11, NTN3, MSLNL, RNF225, DNASE1L2, CSNK1D,
ZNF79, COX20, CIMAP1B, FSCN2, LRRC24, BEST1, IFFO1, ARHGDIA, KAZALD1, MAP3K12, B3GALT4, FOXD4L4, MCCD1, RXFP4, GPR179, SPSB2, TAS1R3, RP11-69H7.2, DNAAF8, ZNF276, HEXIM1, RNF224, CTB-60B18.10, RAB11FIP3, JMJD8,
GSTT1, NUCKS1P1, TRIM41, ZNF324, HSD17B1P1, KRT8P21, RABL6, TMCO5A, PPP3R2, KRT18P62, FREY1, GGTLC1, TMEM184A, TRPV5, EME2, SLFNL1, CTU2, PDZPH1P, HCG9P5, ST3GAL2, MSH4, IL17C, GGA3, KRT87P, ACTL11P,
VSTM5, SLC9A5, KRT8P29, NLRP9P1, CGB7, ANTKMT, MFSD12, FDPSP8, TMC5, CBFA2T2, TMEM120B, FOXD4L1, RP11-60C6.5, CTD-2521M24.13, AC126365.1, CFAP410, HAGHL, FKBP6, PTGER1, BRICD5, ZSWIM4, MLST8, MC1R, GGTLC3, TRIM43CP,
RP4-809F4.1, SLC34A3, PRR25, SLC33A2, ZNF646, KRT18P6, MCRIP2, DOHH, RP11-117N2.2, C11orf91, TEDC2, CICP16, AC006014.8, RP13-395E19.2, CSPG4P11, TEX2, DNAH17, NUTM2F, KBTBD4, SLC27A1, SIRPAP1, P2RX2, RP5-935K16.2, RP11-551L14.7, METRN,
CA15P1, TMPRSS9, SPHK2, RAB26, ZNHIT2, ZNF629, ARFGAP2, MRNIP, CTD-2235C13.1, PAQR4, PRSS53, TSPYL6, CHRNG, GLI4, CTD-2325K12.1, FBXL9P, ZNF814, SURF6, RP11-504G3.4, CCDC57, QRFP, ACBD4, RP11-152F13.13, DRC9, CH17-53B9.2,
RPL15P4, LZTR1, MROH2A, C8orf82, RP11-432M8.8, MAPK15, TLCD1, BNIP3P39, HSD17B1, NQO2, TRIM49D1, SENP3-EIF4A1, TRIM53CP, SSU72L6, NDUFB4P2, C18orf63, MZF1, MPI, ALG13, PLEKHG6, PANO1, AC006116.22, CACTIN, KRT8P31, RP11-366M4.19,
RFPL4B, TRIM43, KRT12, ANKRD30BP3, RP11-432M8.11, MST1, SLC35B2, CTC-303L1.1, SLC25A10, SSU72L4, SLC46A1, TRIM51BP, FRG2B, AP000721.4, ZBTB12, TRIM49C, FRG2C, NKPD1, TRIM43B, CCDC24, SMPD3, PRR20C, AC005488.11, TRIM49D2, DUS1L,
POMZP3, RHOF, RP4-816N1.8, PRR23D1, TRIM53AP, SSU72L5, C1DP2, UFSP1, FRMD7, FAM131A, TRIM49B, ZNF831, SSU72L2, NUTM2G, RP11-690I21.3, CCDC178, MED16, RP11-432M8.17, ART1, GLIS2, GIPC3, PLCH2, MTX1LP, C1DP4, ARHGAP39,
KDM4E, RP11-216N14.5, ZNF285BP, ENPP7, RP11-795H16.2, RP11-341D18.2, CSPG4P10, HINT3, BLZF2P, ECEL1P2, GBX1, RP11-1378G18.1, RAB40C, CDT1, RP4-592A1.2, RP13-977J11.5, MROH2B, RP11-507K12.1, FAM90A17, CNTNAP3P5, ARMC7, ANKRD20A18P, HBZP1, PRR23D2, CCT6P4,
AVPR2, IL3RA, C20orf204, SLC25A35, NPSR1, NF1P9, PHOX2A, GMPPB, SLC16A11, SPATA2L, TRIM49, ARHGEF18, PDF, GPRC5D, NSUN5P1, RHOBTB2, CENPUP2, DUX4L28, KLB, PTOV1, SLC10A5, CIAO3, DBP, HCFC1R1, FLAD1,
RP11-325P15.2, LRFN4, RP11-22B23.2, TAF6L, PAN2, SLC67A1-AS, PHF8, LRWD1, VWA5B2, KCNK7, RSPH6A, SEC14L2, GRIN3B, EIF4BP5, TSPEAR, AMH, EMG1, FREM3, MCMDC2, SIGLEC16, ZNF653, WDR24, CLBA1, RP11-339B21.8, CTD-2105E13.6
